Organism: Mus musculus
Source: Gene Ontology annotations
Aspect: biological process
Evidence codes: IEA electronic annotation; ISO sequence orthology; ISS sequence or structural similarity

Genes annotated directly (1):
- Slc5a8 (solute carrier family 5 (iodide transporter), member 8): involved in, ISS; IEA; ISO

GO term: acetate transport
The directed movement of acetate into, out of or within a cell, or between cells, by means of some agent such as a transporter or pore.
Identifier: GO:0006846
Parent terms: is a monocarboxylic acid transport
